Disease: Abnormal mitochondrial morphology
Species: Homo sapiens
Database: DisGeNET, all sources
UMLS: C4014650
Class: Finding

Score 0.1 to 0.3 (13):
- FUS (FUS DNA/RNA binding protein)
- HSD17B10 (hydroxysteroid 17-beta dehydrogenase 10)
- SPG7 (SPG7 matrix AAA peptidase subunit, paraplegin)
- TAFAZZIN (tafazzin, phospholipid-lysophospholipid transacylase)
- TFAM (transcription factor A, mitochondrial)
- VCP (valosin containing protein)
- SQSTM1 (sequestosome 1)
- POLG2 (DNA polymerase gamma 2, accessory subunit)
- TARDBP (TAR DNA binding protein)
- TBK1 (TANK binding kinase 1)
- MRPS14 (mitochondrial ribosomal protein S14)
- C9orf72 (C9orf72-SMCR8 complex subunit)
- CHCHD10 (coiled-coil-helix-coiled-coil-helix domain containing 10)
